regulation of transcription by RNA polymerase III
Bos taurus, Gene Ontology annotations

Any process that modulates the frequency, rate or extent of transcription mediated by RNA ploymerase III.

Identifier: GO:0006359
Synonyms: regulation of transcription from Pol III promoter; regulation of transcription from RNA polymerase III promoter
Parent terms: is a regulation of DNA-templated transcription
Regulates: regulates transcription by RNA polymerase III
Child terms with annotated genes: negative regulation of transcription by RNA polymerase III (3); positive regulation of transcription by RNA polymerase III (15)
Aspect: biological process
Evidence codes: IEA electronic annotation; ISS sequence or structural similarity

Genes annotated directly (2):
- BRF2 (BRF2 RNA polymerase III transcription initiation factor subunit): involved in, ISS; IEA
- DHX36 (DEAH-box helicase 36): involved in, ISS; IEA

Further genes annotated to more specific terms (17):
DDX21, PRDX5, RPTOR, BDP1, MTOR, SMARCA5, ELL, SETD5, ZC3H8, ERCC6, MAF1, ICE1, CHD8, AR, DEK, BAZ1B, ICE2
